PRDM4 (PR/SET domain 4)
Homo sapiens, ChEA3 tissue library, urinary

Content: genes co-expressed with the factor in samples of this tissue

Co-expressed genes (300):
ARL2BP, RNF185, ZSCAN32, ZNF174, HMGN4, TMED7-TICAM2, WASHC5, LL22NC03-80A10.6, STAM, ANKRD18EP, MAP2K1, MIPEP, BET1L, UTP4, API5, ANXA7, SNX9, PTPN9, INTS12, RNF14, CRY1, AASDHPPT, NOMO2, TBC1D14, BRMS1L,
PITRM1, PGAP4, ST7, WASHC2A, MRPS2, CS, RAB18, PPP3CC, FADD, TSLP, STAG3L4, SELENON, TNFAIP1, RITA1, GTF2IP14, EIF2B2, ZKSCAN2, ULK4P3, TNFRSF10B, CSNK2A1, GPN1, CERS2, PSMF1, PTP4A1, UNC119B,
ZNF57, RP11-723O4.3, NDUFV2P1, MGAT2, SLC25A1P5, MTRF1L, TNFRSF10D, PNP, AC093724.2, EFL1, FAM220A, ALG1L13P, ATP6V1G2-DDX39B, VAMP7, METTL1, DHX32, EEF2KMT, KDM4D, RP11-27I1.4, RRN3, CBLL1, ADO, CRADD, FKBP4, HCCS,
FAM187A, UCHL3, RP1-152L7.5, SNAP23, CDH2, NUS1, USP10, FUCA2, ELOA, TEX261, ST13, CHSY3, NOB1, AP2B1, MTHFD1L, ZC3HC1, POFUT1, SPDYE12, CH17-13I23.3, PYY, OR10Y1P, NARS1, NIPA1, GARS1, CCDC86,
BMS1, LSM1, UBE2J1, FAM120AOS, DPH3, CCNQ, OVCA2, DDX19B, IDS, MED8, RP3-401D24.1, PTPN11, NIPA2, PA2G4, COPB1, MFAP3, RPL12P14, MRPS31P4, PTCHD3P1, GNPNAT1, RP3-461F17.3, ITFG1, E2F4, RFX5, FAM86C1P,
FSIP1, SMIM10L2B, MAP1LC3B, UBE2L3, RPL23AP1, RP11-163E9.2, LARP6, HARS2, BTN2A1, DEXI, RP11-213G2.1, AKR1C7P, KRTAP5-2, SPIN4, AMMECR1L, ARCN1, PUDP, PDPK1, C16orf46, VDAC1, C1QTNF9B, OS9, RAB1B, OBI1, SARS1,
KCTD21, FTH1P11, SPMIP4, DFFBP1, RIOX1, SLC39A14, LA16C-306E5.2, AGAP14P, ULK4P1, GNB1, ZCCHC18, MLEC, XXBAC-BPG181B23.6, TCTN3, CDC123, AGAP10P, RPL13AP7, GLUD1P3, RP11-453E17.3, ADAM21, RCN1, HCG9P5, SERPINB8, VXN, TSTD3P,
GLUD1, ZNF438, RP11-1277A3.2, SHLD2, AC243587.1, HMGN2P5, RP11-322E11.6, RP11-50E11.2, REP15, UBE2Q2, VPS52, RP11-104G3.2, SPIRE1, NUDT7, NT5DC1, RP5-1061H20.3, NBEAP3, MRPL36, IMPA1, LAP3, ZBED1, DCP1B, ZNF137P, RP11-113K21.3, MT1A,
CALM1, CDIPTOSP, L3HYPDH, RP11-1223D19.2, TULP3, RP11-96L14.7, MIPEPP3, ZNF416, ZNRF2P2, SUGT1P1, EOLA2, ULK4P2, ABITRAM, FAM91A1, AC027682.1, MED27, ZFP91, AC008522.1, RP11-266K4.1, ZNF304, PRPF18, ATG101, RNF26, SMURF2P1, AC018804.6,
AC055876.1, DUXAP8, YTHDF3, PFN1P6, FAM86FP, POLDIP2, TMEM106C, SLC35F2, RP11-1280N14.3, RP11-55J15.2, EXD2, OR6E1P, ZNF629, OOSP1P2, TRGV3, RP11-475I24.9, TIMM23, NUPR2, RFPL3S, RPS4XP16, WASHC2C, SMIM10L2A, RP11-618P13.1, SPTLC1P1, WASHC2FP,
AP003419.11, GPAA1P1, MYG1, GPS2, BTNL10P, NUTF2P2, AMZ2, AC213203.1, RPL23AP53, BCL2L13, STRAP, RP11-343C2.9, CYP4F25P, HSPA9, MCFD2P1, SLC35A4, MSN, RP11-10K17.3, HNRNPA1P7, NOMO1, ZDHHC9, INCA1, PTPN1, AP002884.2, RP11-903H12.5,
SMAD1, PARG, TRGV5, CCDC89, NRG3, ZNF410, CTC-459F4.6, DERA, RP11-73B2.6, RP4-614O4.11, CCDC192, CCL27, IGLV5-52, C6orf120, TMX2, VWFP1, PMS2P4, RPSAP41, ATP6V0E2, BBS10, SYNJ2BP-COX16, AC023908.1, SLC30A5, RP11-763B22.3, AC010547.9
